# response to wounding (GO:0009611)

Organism: Drosophila melanogaster
Source: FlyEnrichr library GO Biological Process GeneRIF
Set type: genes linked to the term through PubMed papers that mention both

Genes (17):
- bsk (basket)
- daw (dawdle)
- Ddc (Dopa decarboxylase)
- dpp (decapentaplegic)
- Egfr (Epidermal growth factor receptor)
- Fhos (Formin homology 2 domain containing)
- grh (grainy head)
- holn1 (hole-in-one)
- jub (Ajuba LIM protein)
- lectin-24A (lectin-24A)
- Rel (Relish)
- rl (rolled)
- Rok (Rho kinase)
- sn (singed)
- Tl (Toll)
- vvl (ventral veins lacking)
- yki (yorkie)
